# negative regulation of oxidative stress-induced neuron intrinsic apoptotic signaling pathway

Organism: Canis lupus familiaris
Source: Gene Ontology annotations
Aspect: biological process
Evidence codes: IEA electronic annotation

Any process that stops, prevents or reduces the frequency, rate or extent of oxidative stress-induced neuron intrinsic apoptotic signaling pathway.

Genes annotated directly: involved in, IEA (7):
FZD1, WNT1, PRKN, PINK1, ATF4, CTNNB1, HIF1A

Identifier: GO:1903377
Synonyms: down regulation of neuron intrinsic apoptotic signaling pathway in response to oxidative stress; down-regulation of neuron intrinsic apoptotic signaling pathway in response to oxidative stress; downregulation of neuron intrinsic apoptotic signaling pathway in response to oxidative stress; negative regulation of neuron intrinsic apoptotic signaling pathway in response to oxidative stress; negative regulation of oxidative stress-induced neuron apoptosis
Parent terms: is a negative regulation of neuron apoptotic process; is a negative regulation of oxidative stress-induced intrinsic apoptotic signaling pathway; is a regulation of oxidative stress-induced neuron intrinsic apoptotic signaling pathway
Regulates: negatively regulates neuron intrinsic apoptotic signaling pathway in response to oxidative stress
Child terms with annotated genes: negative regulation of hydrogen peroxide-induced neuron intrinsic apoptotic signaling pathway (1)
